# HuH-7

Organism: Homo sapiens
Source: Harmonizome dataset Sanger Dependency Map Cancer Cell Line Proteomics
Set type: cell line
Association: gene-cell line associations by differential expression of genes across cell lines
Measurement: protein expression by mass spectrometry

HuH-7 is a well differentiated hepatocyte derived cellular carcinoma cell line that was originally taken from a liver tumor in a 57-year-old Japanese male in 1982. The line was established by Nakabayshi, H. and Sato, J. HuH-7 is an immortal cell line of epithelial-like tumorigenic cells. It usually grow in 2D monolayers. (Experimental Factor Ontology, EFO_0005384)

Higher abundance (98):
- PDXDC1 (pyridoxal dependent decarboxylase domain containing 1)
- SNTB1 (syntrophin beta 1)
- GATM (glycine amidinotransferase)
- CPM (carboxypeptidase M)
- SERPINA1 (serpin family A member 1)
- SEC23A (SEC23 homolog A, COPII component)
- STRN3 (striatin 3)
- LIN28B (lin-28 RNA binding posttranscriptional regulator B)
- SLC39A6 (solute carrier family 39 member 6)
- DLAT (dihydrolipoamide S-acetyltransferase)
- AP1M1 (adaptor related protein complex 1 subunit mu 1)
- CLTCL1 (clathrin heavy chain like 1)
- KDM2A (lysine demethylase 2A)
- ACAA1 (acetyl-CoA acyltransferase 1)
- RNF31 (ring finger protein 31)
- SUGP2 (SURP and G-patch domain containing 2)
- SEC24D (SEC24 homolog D, COPII component)
- CPD (carboxypeptidase D)
- SPTBN1 (spectrin beta, non-erythrocytic 1)
- NIPSNAP1 (nipsnap homolog 1)
- DHCR7 (7-dehydrocholesterol reductase)
- APOE (apolipoprotein E)
- DUSP9 (dual specificity phosphatase 9)
- TMX2 (thioredoxin related transmembrane protein 2)
- LOC101929615
- DPP3 (dipeptidyl peptidase 3)
- MVD (mevalonate diphosphate decarboxylase)
- FAM114A1 (family with sequence similarity 114 member A1)
- RPS6KA3 (ribosomal protein S6 kinase A3)
- CMC2 (C-X9-C motif containing 2)
- PSPH (phosphoserine phosphatase)
- ATP2B1 (ATPase plasma membrane Ca2+ transporting 1)
- CCS (copper chaperone for superoxide dismutase)
- XTBD1 (XRN2 binding domain containing 1)
- WDR54 (WD repeat domain 54)
- FAT1 (FAT atypical cadherin 1)
- GOLGA4 (golgin A4)
- GLUD1 (glutamate dehydrogenase 1)
- CDC23 (cell division cycle 23)
- BAZ1A (bromodomain adjacent to zinc finger domain 1A)
- WFS1 (wolframin ER transmembrane glycoprotein)
- GCC2 (GRIP and coiled-coil domain containing 2)
- ALDH1A1 (aldehyde dehydrogenase 1 family member A1)
- NUBPL (NUBP iron-sulfur cluster assembly factor, mitochondrial)
- ITGA1 (integrin subunit alpha 1)
- OSBP2 (oxysterol binding protein 2)
- DUS3L (dihydrouridine synthase 3 like)
- PDIA5 (protein disulfide isomerase family A member 5)
- OSBP (oxysterol binding protein)
- PLIN2 (perilipin 2)
- PHYH (phytanoyl-CoA 2-hydroxylase)
- PROM1 (prominin 1)
- BCAM (basal cell adhesion molecule (Lutheran blood group))
- ZMAT2 (zinc finger matrin-type 2)
- SCFD1 (sec1 family domain containing 1)
- SPTAN1 (spectrin alpha, non-erythrocytic 1)
- GLB1 (galactosidase beta 1)
- PPP6R2 (protein phosphatase 6 regulatory subunit 2)
- SEC16A (SEC16 homolog A, endoplasmic reticulum export factor)
- SEC24A (SEC24 homolog A, COPII component)
- PGM3 (phosphoglucomutase 3)
- B4GAT1 (beta-1,4-glucuronyltransferase 1)
- GPR107 (G protein-coupled receptor 107)
- AMBP (alpha-1-microglobulin/bikunin precursor)
- STX18 (syntaxin 18)
- MAOB (monoamine oxidase B)
- ANKRD22 (ankyrin repeat domain 22)
- APOA1 (apolipoprotein A1)
- RAB1B (RAB1B, member RAS oncogene family)
- MOV10 (Mov10 RNA helicase)
- PC (pyruvate carboxylase)
- HDAC6 (histone deacetylase 6)
- HMGCS1 (3-hydroxy-3-methylglutaryl-CoA synthase 1)
- ADD1 (adducin 1)
- FADS2 (fatty acid desaturase 2)
- STBD1 (starch binding domain 1)
- SEC13 (SEC13 homolog, nuclear pore and COPII component)
- USO1 (USO1 vesicle transport factor)
- CLU (clusterin)
- TTC33 (tetratricopeptide repeat domain 33)
- LRPAP1 (LDL receptor related protein associated protein 1)
- A1CF (APOBEC1 complementation factor)
- REEP6 (receptor accessory protein 6)
- ACADSB (acyl-CoA dehydrogenase short/branched chain)
- TFG (trafficking from ER to golgi regulator)
- SMARCA2 (SWI/SNF related BAF chromatin remodeling complex subunit ATPase 2)
- KIAA0319L (KIAA0319 like)
- PDSS2 (decaprenyl diphosphate synthase subunit 2)
- BIN1 (bridging integrator 1)
- TNIK (TRAF2 and NCK interacting kinase)
- ITIH3 (inter-alpha-trypsin inhibitor heavy chain 3)
- AIP (AHR interacting HSP90 co-chaperone)
- SYAP1 (synapse associated protein 1)
- ANAPC16 (anaphase promoting complex subunit 16)
- ITIH2 (inter-alpha-trypsin inhibitor heavy chain 2)
- SLN (sarcolipin)
- ARID3A (AT-rich interaction domain 3A)
- MCEE (methylmalonyl-CoA epimerase)

Lower abundance (98):
OCIAD1 CD47 RILPL2 AP2A2 ATP6AP2 MTA1 GFM1 NCDN PAH RBM17 SYMPK POLR2L LOC105376797 CMSS1 CRB2 KIF7 AFAP1 CSTF1 DTX3L ITPK1 HK1 C12orf43 AP1AR NSA2 TAPBP
CHMP7 DDA1 CAAP1 DPP10 COL6A1 HELLS PLP2 WFIKKN2 DYNC2H1 DKC1 TXNDC15 IVL NELL1 NUDCD1 ZNF346 UNC45A PNPT1 STAT6 STX6 EIF2AK2 WDR36 KIF18A MTHFD2 NOP10 SGPL1
SIRT3 IFT88 XAB2 EEIG2 LOC105375484 MRPS15 ARHGAP4 MRPL15 SMARCA5 NAT10 YTHDC1 DHX8 ARL6IP5 FAIM MIOS UCK2 STEAP3 PSMG1 U2SURP VPS13C KLHDC4 EXOC3 TIGAR ZNF48 PPP3CA
ABT1 XPC OARD1 NHP2 CEBPZ TPD52L1 ABCC4 CHST14 MYO7A SMG6 SNF8 USP19 QRICH1 RCOR3 BAK1 PCNT SAP30 OR4A7P DDX24 YEATS4 UTP14A DDX28 HOXD3

Link: https://cellmodelpassports.sanger.ac.uk/passports/SIDM00585
